Organism: Caenorhabditis elegans
Source: Alliance of Genome Resources curated wild-type expression

Genes expressed here (2):
- pkc-1 (Protein kinase C;Protein kinase C-like 1B): (Nematoda Life Stage, in situ reporter) PMID:8132661
- skn-1 (BZIP domain-containing protein;Protein skinhead-1): (Nematoda Life Stage, in situ reporter) PMID:28459841

Further genes annotated to more specific terms (199):
acc-2, ace-1, ace-3, ace-4, acr-15, acr-16, acr-5, ahr-1, alr-1, arcp-1, arrd-17, arrd-4, asic-1, atat-2, bas-1, cam-1, cat-1, cat-2, cat-4, ceh-10, ceh-100, ceh-14, ceh-17, ceh-18, ceh-20,
ceh-21, ceh-30, ceh-32, ceh-38, ceh-39, ceh-40, ceh-41, ceh-43, ceh-44, ceh-48, ceh-58, ceh-74, ceh-82, ceh-88, ceh-89, che-2, cho-1, clc-6, cle-1, cnx-1, dat-1, deg-3, des-2, dkf-2, dmsr-1,
dop-2, dop-3, dop-5, dop-6, dyf-11, efhc-1, egl-1, egl-13, egl-2, egl-43, eol-1, exc-7, exp-1, fax-1, flp-10, flp-11, flp-12, flp-13, flp-14, flp-19, flp-2, flp-21, flp-22, flp-24, flp-7,
flp-8, frpr-3, gcy-1, gcy-25, gcy-32, gcy-33, gcy-34, gcy-35, gcy-36, gcy-37, glb-5, glr-4, gly-18, goa-1, gpa-14, gpa-18, gpa-8, hlh-13, hlh-29, hmbx-1, ida-1, ins-17, ins-3, ins-4, ins-5,
ins-7, inx-7, kal-1, let-23, lev-8, lgc-38, lgc-41, lim-4, lin-41, mab-9, magi-1, malt-1, mapk-15, mdl-1, mir-234, mir-48, mnm-2, mnr-1, mod-1, ncr-1, ncx-5, nhr-67, nid-1, nkat-1, nlg-1,
nlp-14, nlp-15, nlp-3, nlp-8, nmgp-1, nphp-1, nphp-2, nphp-4, npr-1, npr-19, nsy-7, ocr-2, octr-1, oig-1, osm-6, pdf-1, pdf-2, pdfr-1, pdl-1, pef-1, pitp-1, plc-3, pnc-1, ptc-3, qdpr-1,
rig-4, riok-1, sax-3, sax-7, ser-2, sin-3, snf-11, sng-1, sra-10, sra-11, sra-14, srab-12, srab-3, srab-4, sre-4, srg-14, sri-12, srt-68, sulp-2, tax-2, tax-4, tba-2, tba-9, tbb-4, tmc-1,
top-1, trp-4, tsp-17, ttll-11, tyra-3, unc-103, unc-17, unc-3, unc-30, unc-39, unc-47, unc-53, unc-62, unc-86, unc-9, vab-3, vav-1, vem-1, ver-3, Y55D5A.1, zag-1, zfh-2, zig-5, ZK673.11

Structure: dorsal ganglion
ganglion that lies beside the nerve ring in the head. It contains neuron cell bodies that send their neuronal processes into the ring and longitudinal nerves, but form no local neuropil separate from the nerve ring. The dorsal ganglion is in close contact with the dorsal hypodermal cord.
Identifier: WBbt:0005214
Parent terms: is a head ganglion
Child terms with annotated genes: RID (58); ALA (58); URXR (83); URXL (83); CEPDR (69); CEPDL (68)
